Gene set: alcohol catabolic process
Species: Homo sapiens
Database: Harmonizome dataset GO Biological Process Annotations 2015
Description: The chemical reactions and pathways resulting in the breakdown of alcohols, any of a class of compounds containing one or more hydroxyl groups attached to a saturated carbon atom. (Gene Ontology, GO_0046164)
Link: http://amigo.geneontology.org/amigo/term/GO:0046164
Set type: biological process

Genes (49):
CYP27B1, AKR1B10, AKR1C3, ALDH2, ADH4, MT3, GK5, GPD2, CYP46A1, SCARB1, SMPDL3B, SMPD3, SMPD4, SYNJ1, MTMR2, ALDH3B2, INPP5K, GK2, ALDH3B1, NUDT3, CYP39A1, TRERF1, HAO1, ALDH1B1, ENPP7,
LIPC, PNPLA8, CYP24A1, APOE, IMPA1, SMPD1, ENPP2, PTEN, ADH7, GK, MTMR7, FGF23, CYP7A1, SORD, ADH5, IMPA2, PTPMT1, MIOX, SMPDL3A, SRD5A3, INPP5E, SCARF1, SNX17, AKR1D1
